GO term: 10-hydroxy-9-(phosphonooxy)octadecanoate phosphatase activity
Species: Homo sapiens
Database: Gene Ontology annotations
Description: Catalysis of the reaction: (9S,10S)-10-hydroxy-9-(phosphonooxy)octadecanoate + H2O = (9S,10S)-9,10-dihydroxyoctadecanoate + phosphate.
Identifier: GO:0033885
Synonyms: (9S,10S)-10-hydroxy-9-(phosphonooxy)octadecanoate phosphohydrolase activity
Parent terms: is a phosphatase activity
Aspect: molecular function
Evidence codes: EXP inferred from experiment; IEA electronic annotation

Genes annotated directly (1):
- EPHX2 (epoxide hydrolase 2): enables, EXP PMID:12574508; EXP PMID:12574510; EXP PMID:15196990; IEA
